BLK (BLK proto-oncogene, Src family tyrosine kinase)
Homo sapiens, KEA3, PhosD.All library

Content: substrates predicted by PhosD

Predicted substrates (10):
- KIT (KIT proto-oncogene, receptor tyrosine kinase)
- KHDRBS3 (KH RNA binding domain containing, signal transduction associated 3)
- MET (MET proto-oncogene, receptor tyrosine kinase)
- CD79A (CD79a molecule)
- HNRNPK (heterogeneous nuclear ribonucleoprotein K)
- FCGR2B (Fc gamma receptor IIb)
- KHDRBS2 (KH RNA binding domain containing, signal transduction associated 2)
- CD79B (CD79b molecule)
- FCGR2A (Fc gamma receptor IIa)
- KHDRBS1 (KH RNA binding domain containing, signal transduction associated 1)
